KEGG_MEDICUS_REFERENCE_NOREPINEPHRINE_ADRA2_GNAI_O_SIGNALING_PATHWAY
Homo sapiens, MSigDB 2026.2.Hs, KEGG MEDICUS pathways

Pathway Definition from KEGG: Norepinephrine -> ADRA2 -> (GNAI,GNAO) -| ADCY. Norepinephrine-ADRA2-GNAI/O signaling pathway. Pathway ID: N01903. Pathway type: Reference. Pathway class: nt06544 Neuroactive ligand signaling.

Exact source: N01903

Members (16):
- ADCY1 (adenylate cyclase 1)
- ADCY2 (adenylate cyclase 2)
- ADCY3 (adenylate cyclase 3)
- ADCY4 (adenylate cyclase 4)
- ADCY5 (adenylate cyclase 5)
- ADCY6 (adenylate cyclase 6)
- ADCY7 (adenylate cyclase 7)
- ADCY8 (adenylate cyclase 8)
- ADCY9 (adenylate cyclase 9)
- ADRA2A (adrenoceptor alpha 2A)
- ADRA2B (adrenoceptor alpha 2B)
- ADRA2C (adrenoceptor alpha 2C)
- GNAI1 (G protein subunit alpha i1)
- GNAI2 (G protein subunit alpha i2)
- GNAI3 (G protein subunit alpha i3)
- GNAO1 (G protein subunit alpha o1)
